Organism: Homo sapiens
Source: Harmonizome dataset TISSUES Text-mining Tissue Protein Expression Evidence Scores
Set type: tissue
Association: protein-tissue associations from automated text-mining of biomedical literature
Measurement: association by text-mining

Genes (44):
AMBP, BIK, PLAU, RHAG, NUDT9, HELZ, PAPPA, ARHGAP18, STARD13, SLC25A20, UPP1, HMGA2, PRB3, TYMP, ST14, TGFBR2, TGFB1, BCAN, PLG, SMAD3, IL32, SMAD2, PHB2, GADD45A, SRC,
GCH1, NFKBIA, TGFBR1, SDC1, AIRE, DDIT3, ANPEP, KRT18, GLB1, HGF, HBEGF, DES, AKT1, SERPINC1, GFAP, F3, HRAS, F2, JUN

Set: cystadenocarcinoma cell line
